# fructose transmembrane transporter activity

Organism: Canis lupus familiaris
Source: Gene Ontology annotations
Aspect: molecular function
Evidence codes: IEA electronic annotation; ISS sequence or structural similarity

Enables the transfer of fructose from one side of a membrane to the other. Fructose exists in a open chain form or as a ring compound. D-fructose is the sweetest of the sugars and is found free in a large number of fruits and honey.

Genes annotated directly: enables, IEA (4):
- LOC489640 (solute carrier family 2, facilitated glucose transporter member 5)
- SLC2A8 (solute carrier family 2 member 8)
- SLC2A9 (solute carrier family 2 member 9)
- SLC2A2 (solute carrier family 2 member 2)

Shown not to apply (1):
- SLC2A3 (solute carrier family 2 member 3): enables, ISS

Identifier: GO:0005353
Synonyms: fructose permease activity; fructose porter activity
Parent terms: is a hexose transmembrane transporter activity
